hydroxypyruvate reductase [NAD(P)H] activity
Pseudomonas aeruginosa PAO1, Gene Ontology annotations

Catalysis of the reaction: (R)-glycerate + NAD(P)+ = 3-hydroxypyruvate + NAD(P)H + H+.

Identifier: GO:0016618
Parent terms: is a oxidoreductase activity, acting on the CH-OH group of donors, NAD or NADP as acceptor
Aspect: molecular function
Evidence codes: IBA biological aspect of ancestor

Genes annotated directly (3):
- PA2263 (2-hydroxyacid dehydrogenase): enables, IBA
- PA3896 (2-hydroxyacid dehydrogenase): enables, IBA
- PA1296 (2-hydroxyacid dehydrogenase): enables, IBA
